mesenchymal chondrosarcoma
Homo sapiens, Rat Genome Database disease ontology annotations

A rare aggressive variant of chondrosarcoma, characterized by a biphasic histologic pattern of small compact cells intermixed with islands of cartilaginous matrix. Mesenchymal chondrosarcomas have a predilection for flat bones; long tubular bones are rarely affected. They tend to occur in the younger age group and are highly metastatic. (DeVita Jr et al., Cancer: Principles & Practice of Oncology, 3d ed, p1456)

Identifier: DOID:4545
Synonyms: Mesenchymal Chondrosarcomas
Parent terms: is a chondrosarcoma
Evidence codes: EXP inferred from experiment

Genes annotated directly (5):
- BCL2 (BCL2 apoptosis regulator): EXP from CTD PMID:12817616
- MKI67 (marker of proliferation Ki-67): EXP from CTD PMID:12817616
- CD99 (CD99 molecule (Xg blood group)): EXP from CTD PMID:12817616
- IL1A (interleukin 1 alpha): EXP from CTD PMID:12817616
- PDGFRA (platelet derived growth factor receptor alpha): EXP from CTD PMID:12817616
